Organism: Homo sapiens
Source: miEAA, GO Annotations indirect mature

microRNAs (89):
hsa-miR-513c-3p, hsa-miR-379-5p, hsa-miR-507, hsa-miR-6779-3p, hsa-miR-3529-5p, hsa-miR-8060, hsa-let-7d-5p, hsa-miR-4282, hsa-miR-7111-3p, hsa-miR-759, hsa-miR-5001-3p, hsa-miR-3183, hsa-miR-6873-3p, hsa-miR-4668-3p, hsa-miR-33b-5p, hsa-miR-6074, hsa-miR-557, hsa-let-7c-5p, hsa-miR-19a-5p, hsa-miR-4768-5p, hsa-miR-3191-5p, hsa-miR-4458, hsa-miR-4500, hsa-miR-155-5p, hsa-miR-6845-3p,
hsa-let-7e-5p, hsa-miR-454-3p, hsa-miR-124-3p, hsa-miR-3680-3p, hsa-miR-3666, hsa-miR-19b-1-5p, hsa-miR-6738-3p, hsa-miR-588, hsa-miR-670-3p, hsa-miR-7154-5p, hsa-miR-6769b-3p, hsa-miR-6880-3p, hsa-miR-1281, hsa-miR-942-5p, hsa-miR-1-3p, hsa-miR-450b-5p, hsa-miR-4727-5p, hsa-miR-1298-5p, hsa-miR-301a-3p, hsa-miR-3927-3p, hsa-miR-6740-3p, hsa-miR-1279, hsa-miR-6728-3p, hsa-miR-605-5p, hsa-miR-524-5p,
hsa-let-7a-5p, hsa-miR-26b-5p, hsa-miR-6886-3p, hsa-miR-33a-5p, hsa-miR-648, hsa-let-7g-5p, hsa-miR-520d-5p, hsa-miR-8063, hsa-miR-433-3p, hsa-miR-301b-3p, hsa-miR-6833-3p, hsa-miR-19b-2-5p, hsa-miR-202-3p, hsa-miR-513a-3p, hsa-miR-1294, hsa-miR-6809-3p, hsa-let-7b-5p, hsa-miR-125a-5p, hsa-miR-199a-5p, hsa-miR-4328, hsa-miR-98-5p, hsa-miR-130a-3p, hsa-let-7f-5p, hsa-miR-4723-3p, hsa-miR-6817-5p,
hsa-miR-5193, hsa-miR-3606-3p, hsa-miR-4710, hsa-miR-4769-3p, hsa-miR-4279, hsa-miR-3190-5p, hsa-miR-660-3p, hsa-miR-6831-5p, hsa-miR-130b-3p, hsa-miR-664a-3p, hsa-miR-6800-5p, hsa-miR-4295, hsa-miR-4701-5p, hsa-let-7i-5p

microRNA set: vein smooth muscle contraction (GO:0014826)
